Organism: Gallus gallus
Source: miEAA, miRBase Cluster precursor

microRNAs (2):
- gga-mir-1647
- gga-mir-211

microRNA set: chr28 2246985 2280670
